Organism: Homo sapiens
Source: Harmonizome dataset COSMIC Cell Line Gene CNV Profiles
Set type: cell line
Association: gene-cell line associations by copy number variation of gene across cell lines
Measurement: copy number variation by microarray

High copy number (1):
PVT1

Low copy number (29):
IGSF3 CD58 MIR648 LITAF CIITA TVP23A LRP5L CRYBB2P1 PRM2 SOCS1 RMI2 PRM3 PRM1 TNP2 CLEC16A TP73 ZNF280A ZNF280B LOC648691 PRAME ELK2AP GGTLC2 POM121L1P BCR POTEB
NF1P2 NBEAP1 IGHG1 MIR650

Set: KARPAS-1106P
cell line derived from lymph node (Klijn et al., Nat. Biotechnol., 2015)
